Gene set: GOBP_NUCLEOTIDE_SUGAR_METABOLIC_PROCESS
Species: Mus musculus
Database: MSigDB 2026.2.Mm, GO biological process
Description: nucleotide-sugar metabolic process
Exact source: GO:0009225

Members (42):
Amdhd2, B3galnt2, B4galnt2, Cmah, Cmas, Csgalnact1, Entpd5, Extl2, Fcsk, Fpgt, Fuom, Fut8, Galt, Gfpt1, Gfpt2, Gfus, Gmds, Gmppa, Gmppb, Gne, Gnpda1, Gnpda2, Gnpnat1, Guk1, Hk1,
Mpi, Nagk, Nanp, Nans, Parg, Pgm3, Pmm1, Pmm2, Slc35c1, Tgds, Uap1, Uap1l1, Ugdh, Uggt1, Uggt2, Ugp2, Uxs1
